Myc (part 1 of 3)
Drosophila melanogaster, TFLink, small- and large-scale evidence

Targets (9362):
EMC1, rin, CG10508-RH, CG15387-RA, mnd, Glut4EF, Ccm3, CG15650-RA, CG9302, CG34178, CG42564, Act42A, snama, nAChRalpha7, Dhrs4, CG34040, mago, PGS1, CG14232, CG6230, CG13124, CG42753, CG43920, msi-RB, CG7706,
shi, Drep4, Cyp6a19, CG15025, CG6873, CG5174, Spase12, CG5781, okr, CG9344, Pngl, whd, LysS, RpS12, CanA1, rhea, trus, ppk19, CG10512, CG31211, CG15308-RB, dmGlut, Polr2C, Rchy1, Syt12,
drongo-RE, CG33268, bcn92, mRpL45, Acsl, CG15456-RA, fwe, Hecw, CG5116, eIF4H1, CG14353-RA, FBXO11, TrxT, CG15254, Clic, CG11122, CG4023, Agpat3, CdGAPr, Sur-8, kek1-RA, beta-Spec, Opa1, CG32270-RA, CG8170,
Mccc1, CG33225, Arms, Mvd, CG16825, CG30096, dnr1, tacc-RA, Teh2, tin, Idh, mAcon2, GLaz, CG11227, Ir52c, CG4593, TH1, CG17768, ppk29, Acox3, cno, CG43645, CG15514, CG10555, CG31262,
Hexo2, CG4820, cato-RA, Ac76E, CG33232-RA, CG13135, CG43191, B52, Ptpmeg2, Spn28Da, CG32512, Apl, ana2, Fancl, SIDL, Rexo5, ex, scny, MCU, CG15717, Pex14, CG8785, RtGEF, cmet, stumps,
mim, Rlip, RhoL, Galk, Lmpt, Dsp1, san, CG2652, ppan, mtTFB1, Apoltp, CG4691, CG12016, Tak1, CG15196, bug, CG4294, cmb, CG11145-RA, CG8060, Tbc1d15-17, CG34133, Tg, Eb1-RF, bigmax,
cindr, alphaTub84D, Septin5, MsrA, DptB-RA, Herc4, CG13733-RA, CG2852, CG14688-RB, Arl8, Nuak, CG6785, spartin, stac, didum-RC, CG33120, disp, crq, CG11626, Fmo-2, CG34375, Usp2, CG32301-RC, CG17660, AP-2mu,
Mgtor, nemy, Ddr, cato, Pino, Med, Tsc1, kz, CG16974, CG42826, CG32109, CG12676-RA, CG42526, side-VI, Rubicon, RabX2, CG14073, Dredd, CG44158, Mcm10, CG15916, CG5890, CG8726, kn, RpL18,
Mad1, CG1943, papi, RpL35-RA, step, coro, CG9215, SCAR, SkpF, Vps52, Sfxn2, Gp150-RC, Lsm11, Vajk1, pre-mod(mdg4)-G, Ddx56, mRpL23, RabGGTa, Ptp4E, Sb, CG3777, rtp, CG2915, Obp19c, gs,
BBS9, Rab9, His3.3A, CG13813, CG32554, TTLL1A, Syx6, Surf6, wb, CG10859, sordd2, CG15923, Pgk, D1, Tpc1, CG7120, CG8066, BRWD3, CG8003, repo, stwl, CG34195, CG11844-RB, Dbp73D, CG34054-RA,
CG33295, CG4069, CG5961, Vps37B, CG34176-RA, Cad86C, Mocs1, CG2790, Lon, CG11532, dpr5, Eaat2, CG31678, Arc42, CG43114, CG44085, kat80, Xrcc2, ThrRS, ergic53, CG10469, CG13332, CG46303, Acer, sqz,
sesB, CG11848-RA, Dh44, CG3565, Hs3st-B, Trpgamma, CG7810, Tsp97E, CG7903, Pkc98E, vri, RpL9, TMS1-RA, CG7728, Rsph1, Grip84, Rab39, Tgi, CG34224-RA, CG33792, Elp2, CG31675, Ifrd1, CG11882, mRpS28,
Cog3, Arfrp1, CG12772-RA, side-II, Hsp68, GstD10, Spn43Ab, TM9SF3, Rpt4R, MBD-like, CheB93b, CG18682-RB, Sara, Exo70, CG10340, syndapin, CG14646-RA, CG11608, Obp19b, CG12576, slx1, PIG-C, tio, roq, TM4SF,
CG4942, BcDNA.LD22679, CG43783, CG12107, CG3655, feo, CG2685, Cdc37, ssx, CG18190, S-Lap5, Srg3, Tom, Pdk1, Cngl, ox, Spase25, Gpdh3, Doc2, CG14253, CG14864-RA, eEF5, nmo, az2, Chi,
c11.1, mute, DS00941.11, CG14834, loco, TbCMF46, CG8642, CG13039, mRpL51, CG42271, CG15152, CG4882, l(2)k09848, CG11362, yip7, CG15256-RA, lin-28, Cpn, CG2972, Map60, CG13639, CG3552, ValRS, Cdc7, koi-RA,
drl, eIF2Bepsilon, Dph2, Sec15, CG14196, HisT, Nep4, Boot, Coq7, CG14089-RA, dpr6, Arc1, Alas, Cyp6a17, CG3163, CG4639, CG42663, CG18620, CG14932, Cht11, DnaJ-1, Hnf4, stil, mAcon1, janB,
Sec10, Nnk, Helz, salt, CG42306, dbr, SAK, C1GalTA, CG32188, CG9512, CG10663, St2, CG13040, Ip259, CG43075, Pk34A-RA, CG15098, Dhx15, Dic4, CG4325, CG5664, CG4291, CG4467, CG4287, CG13426,
CG11714, CG43147, tsh, CHES-1-like, NTPase, AlstR-RB, Usp5, stum, Hmu-RA, l(3)72Dp, CG10651, Ythdc1, CG1738, CG45099, CG31886, GstE1, CG31810, SLIRP1, CG12909, Pdxk, Alh-RI, DhpD, beta3GalTII, JIL-1, dbeta3GnT,
Dscam4, skpD-RA, CG10337, Lam, Cyp4g15, CG11964, CG31883, su(sable), LManIV, cdc16-RA, CG15706, CG31373, CG30048, MED25, CG17778, CG33772, CG7296, woc-RB, Jra, Muc68E, CG13560, CG5611, DNAlig3, Ugt316A1, Dyrk3,
NimB3, CG11658, GstE14, CG9922, mus101, Edg84A, CG14797, TotA, Pnn, Abi, robo1, CG10073, CG11963-RB, RNF220, CG3339, CG45085, Rrp40, E(z), CG5539, ova, alphaSnap, CG17163, MetRS-m, fend, Dgkepsilon,
Syx1A, CG11778-RA, CG42775-RA, Tango8, CG4984, spd-2, Myd88, knk, P5CDh2, Nph, ssp, Usp30, ND-B14.5A, CG16971, CG10727, Npc2b, Mrtf, B-H1, CG33791, CG43795, Mcm6, CG15233-RA, yellow-g2, Cep135, CG7227,
CG8192, CenG1A, lqfR, Ccp84Af, CG13065, CG13579, CG2816, CG8526, CG2159, CG13806, bru-2-RE, fray, TwdlC-RA, Hip14, CG42649, Chd1, U3-55K, Capa, CG33274-RA, PGRP-LE, CG4927, CG43062-RA, Idh-RC, CG5003, CG3511,
zormin, RIC-3, Hira, pippin, CG33465, LKRSDH, CRMP, CG9406, MFS10, l(3)80Fj, zfh1, ea, Nadk2, NaPi-T, Cpr66Cb, ReepA, CCT2, CG17712, Osi9, ric8a, Tim9a, exu, ktub, Fnta, hemo,
cwo, cv-c, Taf13, TwdlH, Cdc45, CG30050, baf, CG1941, MFS16, Pde9, CG9503, CG10355, CG4229, mei-38, CG17036, CG18081, Spg7, Hsepi, Nup154, Nep1, dpr15-RA, CG8545, Trl, sip2, l(3)neo38,
CG13044, Nup43, galla-2, CG2493, CG43678, brat, CG13887-RB, Flad2, x16, CG30022, CG42536-RA, CG4462, CG7133, CG5191, CG3045, bru3, CG1368, CG31033-RE, CG34224, CG8281, IKKepsilon, ppk21, Cypl, CG32436, CG11756,
CG16888, CG43063, CG11050, CG16936-RA, CG13999, CG14551, CG14965, COX8, tx, cmpy, CG11291, L, CG10151, CG33170-RA, CG12213, SkpC, Ptth, Oscillin, CG30279, Rpn8, l(3)mbn, gig, Ank2, CG12017, Tcs5,
CG7142, CG10734, CenB1A, gol, Mettl4, Lrr47, idc, CG2004, RhoGAP92B, CG18418, rl, CG1236, Sas-4, CG44044, CG13810-RA, spin, Tmtc3, CG43204, APC4, CG12535, Prosalpha2, rump, Tbcc, CG34126-RB, nompA,
CG42232, CG17834, CG13223, Np, CG13326, dpr2, CG5276, MED6, ATPCL, CG6325, pst-RE, Not1, Ndfip, trio-RE, CG32016-RC, Sarm, CG6885, CG34196, Acyp, nuf, path, CG3081, ND-39, CG13511, CG18558,
HPS1, CG15475, Mat89Ba, CG12231, vilya, CG12861, CG15279, p130CAS-RA, CG13000, CG43229, l(1)sc, CG43085, C15, CG15880, Lint-1, CG30178-RA, Aldh-III-RI, CG42354, Cubn, CG33092-RD, Ankle2, Dyb-RC, RhoGAP71E, CG32681, HSPC300,
Dhit, Ufl1, CG31515, eIF3h, PH4alphaNE1, CG31704, fz3, Eaat1, dve, NT1, CG42747, CG15404, MCTS1, sns-RA, Cln7, Ak3, Corp, CG2519, CG4615, jet, AP-1gamma, CG4020, pre-mod(mdg4)-Z, 128up, CG31038,
Mms19, CG11597-RA, Galt, Unc-76, Pih1D1, CG12607-RC, CNMa, CCKLR-17D3, fipi, CG13024, pot, CG4607, upd2, CG9992, SelG, Vdup1, CG13043-RA, CG33199, CG33995, cg-RF, Rga, CG12769-RB, Pgm1, Rpt3R, CG11180-RA,
ced-6, kappaTry, CG31120-RB, MTPAP, AP-1-2beta, Nup62, Sin1, CG10731, CG13227-RA, Pop4, CG17362, dm1, CG11131, CG30265, spt4, CG13442, IntS10, Ugt303B2, CG34204, EndoA, eIF6, CG18011, Rbfox1, CG33958, Sod2,
CG42788, CG5579, CG3040, Mtpalpha, CG3868, Fie, Cpr47Eb, nuf-RB, CG31068, MFS18, CG10793, sens-2, Aps, kek6, CG8312, CG31437-RA, CG17646, Etl1, Brd8, CG42740-RA, CG6805, Clamp, Hs6st, MED16, CG14194,
l(1)G0196, CG42512, CG13284-RB, Uck, CG31659-RA, wrd, CG30334, Trpm, dsd, mtDNA-helicase, Sgf11, CG43731, Gr93c, rad-RB, fs(1)Ya, Start1, Glyp, CG34305, CG3505, tej, CG6154, CG32104-RB, CG34002-RA, Vps13, CG15930,
IFT52, CG12728, Pvf2, NUCB1, CG7778, Mpi, CG11373, CG9961, CG31759-RC, CG1172, cher, Ac3, Sbf, Hr38, Pde11, Osi3, Arpc2, Akt, Zdhhc8, LSm7, l(2)k01209, CG11638-RA, Rpe, CG13390-RA, CG3788,
neb, CG6854, CG9632, CG16998, CG2082, Osbp, Snp, rux, Lnk, Ugt36A1, NaCP60E, CG12877, CG13520, GatC, rdgC, spz3, Mmp1, Ubi-p5E, CG15506, form3-RA, CG6508, CG10126, Upf3, frj, simj,
CG43333, Glo1, Hel89B, CG33260-RC, pre-mod(mdg4)-C, TyrRII, brwl, Acph-1, Naa60, CG32264, mRpL35, Nufip-RA, Tango14, CG4789, bumpel, CG13733, LBR, CG13506, CG8475, mEFG1, Rpi, dnt, CG11151, CG11771, CG7203,
CG9265, spoon, GstD7, unc-13-RB, CHES-1-like-RB, CG12177, Cap-RA, Gs1l, Bruce, CG34342, Cyp6a2, dp22, Cks30A, CG13502, sd, CG32195, CG8547, CG32521-RA, Shawn, Hrb98DE, CG11198-RA, squ, CG10194, CG9008, Tim17b2-RA,
mip130, mtSSB, Gtpx, CG2211, CG7017, Cyp4g1, mam, HP5, CG14500, CG10344-RA, Dtg, angel, boca, pre-mod(mdg4)-O, Vrp1-RE, CG12659, CG15019, CG6511, CG42404, CG11333, CG32650-RA, retn, l(2)tid, mats, CG42340,
Sqor, CG12746, PhKgamma-RA, CG1907, c12.2, Jarid2, CG13630, Hr39, corn, Gcn5, sxe2, Saf6, Nipsnap, sti, unc, Rgk2, spn-B, rut, prel, UGP-RE, Ubc7, CG16753, CG5800, Dpit47, CG7720,
CG18131, RhoGEF64C, CG16799, CG14935-RB, gro, ct, Pgam5, CG18754, Ppt1, CG3270, CG31883-RA, CG43293, CG1575, CG6362, Ufd1, RYa-R, CG42360, CG13004, Tim10, CG32473-RC, CG14052, Orcokinin, CG17681-RA, olf186-M, CG13760,
CG31928, CG4520, Tmf, Patj, CG14664, CG12480, CG3407, CG12974, CG42263, CG14971, Trap1, br, CG33635, Nrg, CG17349, CG12105, Gr32a, Myo31DF, rush, CG30381-RB, Psf1, CG2765, CG12104, CG9636, Sdhaf3,
CG42579, Pex7, Nup133, Spc25, Prosalpha7, Uggt, CG43091-RA, Usp12-46, CG17030, Prosbeta2, Eglp4, Inos, SH3PX1, Dim1, Blimp-1, Cand1, Cpr65Ec, CG34277, CG14401, soti, tey, CG1092, Tep1, CG15395, CG5727,
hh, CG17107, CG32816, CG10510, CG31626-RB, Hand, CG30391-RA, CG32181, CG15599, CG34376, prd1, Dgk, brk, pck, CG5556, Pp2C1, RpL7, CG17177, CG5056, fok, CG32813, Flo1, CG9784, eIF1, CG10931,
Mkrn1, Syx16, Jon74E, Kdm5, CG17328, CG7182, Ance, CG34164, CG43249, ND-AGGG, CG31041, laza, CG4362, Fatp3, TwdlN, eIF5, Srp9, HP1D3csd, CG1142, AIMP3, mew, CG44094, CG11593, eEF2, Sr-CIV,
Ulp1, Ppt2, CG13616, Arp3, cpo, Mettl3, l(3)82Fd-RG, pod1, nompC, Lsd-1, CG11555, ine, Slmap, Z600, CG32284, Sardh, CG5439, chic, Cyp6u1, Cip4, CG11854, CG15892, Su(var)2-HP2, ERp60, CG34457,
Ubi-p63E, DIP-iota, CG15120, CG2712, Eph-RC, Daao1, Uqcc1, Dp1, CG13204, CG15456, CG9483, Npc1b, CG5653, EMC3, CG33648, Elp5, Ars2, CG13288, CG12290, Ddc, CG30100, CG12730, CG8119, Mks1, Atg18a,
CG30259, RhoGEF2-RD, CG18213-RB, BthD, RpS13, cos, yuri, drongo, CG1416, Obp84a, CG14610, CG32377-RA, CG4041, fs(1)h, CG15523-RB, CG12047, ranshi-RA, Jheh2, LysRS, CG15020, CG3368, CG33047, ed, CG34117, Nup35,
Bicra, Rab9Db, pds5, CG4239, CG6847, CG15528, CG4022, CstF64, CG10373-RA, CG32107-RA, CG34216, eIF3f1, CG7458, Su(var)2-10-RG, CG15580-RA, Hel25E, Srp54, CG14715, Ras64B, Nxf3, bcd, CG4914, gukh, CG14087-RA, CG33080,
E2f2, CG4676, CG14797-RB, Zpr1, CG32756, zen, swm, SNRPG, Patsas, RecQ5, wrm2, Jhbp4, CG14153, Epac, IleRS, Rheb, Sec24CD, sip1, Rilpl, Tsp42Ej, iPLA2-VIA, Rpp14b, elgi, Rpt5, Amun,
stj, CG4702, Pten, atms, Ack-like, CG9667, ArfGAP1, CG43658, CG13248, beat-Ib, HP5-RB, CG12963, CG5149, MICU1, Sesn, DAT, Btk, Mitf, CG32301, Grasp65, d-cup-RA, babo, CG6700, Lhr, CG31392-RA,
Cap-G, ss, Scm, cactin, Grx1t, ap, CG18094, CG42538, CG13665, CG6421, Nufip, RpL4, Act5C, CTCF, mop, Arpc3B, mars, Rbcn-3A, COX4L, msd5, CheA56a, ClC-a, CG10984, Tgs1, l(3)82Fd-RM,
mRpL47, unc-45, salm, ver, scpr-C, gas, CG14974, aqz, CG17564, mre11, CG11089, CG3687, ArfGAP3, Sry-beta, Afg3l2, CG10314, Piezo, Pp1-87B, CG31619-RB, CT19744, CG1602, CG13748, P58IPK, PolQ, ptc,
CG43094, CG14423, Aplip1, Snx1, snRNP-U1-70K, rig, Mettl14, bdwf, CG10853, aop, Rhp, CG31279-RB, Vps13B, IntS12, ix, CG43390, CG7924, Vmat, cass, CG1965, ogre, CG4911, CG32243, CG46310, CG31188,
CG18249, Karybeta3, Rme-8, CG15760, CG45676, MKP-4, Cerk, Jon99Ciii, GATAd, CG17159, CG12828-RA, CG15412, CG32225, ash2, MED31, UQCR-C1, CG7987, mRpS21, SsRbeta, CG13202, Abp1, Ptpa, Gsc, Ptp99A, Hsc70-3,
CG14115, Fadd, CG10801, Ac78C, CG1271, gcl, Karl, CG31635, CG5388, Adk3, CG14410, Polr1E, fax, BcDNA.GH02340, CG11598, Chd64, NijC, RalGPS, rdx, CG30033, CG14244, CG34176, Hmt4-20, Mal-A8, Gpi1-RA,
CG31812-RB, Cdc16, InR, CG11095, SF1-RA, Asciz, TwdlZ, CG13770, CG17140, Nipped-B, CG8531, CG16903, CG13622, CG3309, CG10527, Mctp, CG7607, CG11127, CG32221, Nak, cry, Zasp66, RAF2, U2A, Taf1,
CG34409, CG4707, CG11398, svp, VhaM9.7-b, Scsalpha1, CG4619, CG7848, brv3, CG9288, CG43163, Rm62, CG17664-RA, Dph1, Vha16-5, Orc2, Uba1, SclA, CG7789, Fas3, ND-24, Ccp84Ad, CG13494, CG32040, CG13559,
Spn31A, CG34005-RA, CG43139, Caf1-180-RB, CG32039-RA, Strip, nol, RhoU, Ntf-2r, Elk, Gycbeta100B, caly, CG2736, scyl, Pcd, CG13063, Rnf11, SelT, CG7156, wus, CG10353, Poxm, alphaTub84B, CG4884, CG7509,
CG17841, CG11052, CG17078, HP4, Muc96D, Vha36-1, Hmx, Stat92E, zf30C, ovo, Phb1, l(2)37Cb, lz, CG33643, LysX, CG14636, CG8159, synr, CG31808-RC, CG12009, SWIP, Fer2LCH, GILT3, chinmo, shf,
Kpc2, for, Eb1-RA, Nha1, Ask1, mol, CG7806, CG6547-RA, Tnpo, VhaAC45, 18w-RA, CG11905, IntS8, nrv2, capricious-like, Lsp1alpha, schuy-RA, eIF3m, CG5704, TppII, CG34331, CG42790-RA, Alg11, CG4763, SPoCk-RC,
CG3061, Xport-B, EMC10, CG15362, Vha13, fl(2)d, CG44422, geminin, aurB, CG1647, CG18605, Aats-gly-RB, pre-mod(mdg4)-J, CG16952, vtd-RA, Faa, Prp38, shu, poe, CG17294, CG6638, ATbp, CG43850, krimp, Dpy-30L2,
nej, Rfx-RA, RpL5, eEF1gamma, CG34308, chico, lectin-46Ca, CG15020-RA, wg, Samtor, HPS4, mlt, CG4390, dpr17, Gdi, CG9586, CG13928, Polr3C, cg, beta'COP, CG43179, CG9068, RpS17, Alh, Sema2a,
CG14452, CG14322, MRP, CG4991, Lcp2, CG32718, l(2)k04810, betaTub56D, CG43915, l(3)psg2, rswl, CG45218, CG1265, GramD1B, Ptpmeg, Cpr65Aw, Dus3, CG43895, CG12010, CG12605-RC, ZnT49B, CG7025, Nup50, CG31251, vih,
Rtnl2, fz4, CSN5, T48, CG3038, ZAP3, VAChT, mRpL40, FucT6, CG7824, CG9360, Not1-RE, Ark-RB, CG34028, Pym, CG1227, CG5114, CG33465-RB, CG16779, DCX-EMAP, Prosbeta5, Tao, cact, MED27, Ref1,
CG7365, CG3168, barr, CG42496, Cap-H2-RB, CG43153, wit, opa, sordd1, CG5087, CG4267, TotX, CG31495, egr, lox-RA, CG12155, CG13217, Ssadh, DCTN1-p150, CG32409, CG10949, RpS28a, CG6529, CG13033, eIF3c,
Pli, CG34352-RA, msk, CG31446, CG2924, Cbp20, CG42488, Pfdn4, lov, CG6656, zip, DCP2, Orct, CG2961, hydra, CG11975, Nup160, CG33922, Idgf3, Idgf2, CG2121, CHOp24, rdgBbeta, egh, Traf6,
CG15267-RA, GatA, CG43755, CG6321, CG10062, Caf1-105, Pbgs, Gk2, CG33695, CG17636-RA, sphe, CG2841, Tep3, Bug22, Tusp-RC, Lrp4, cora, CG14440, CG5134, tal-3A, CG7973, CG2006, Eglp2, SdhBL, Ing3,
CG10068, CG3437, CG30398-RA, Vang, flw, Prosalpha6T, pum, sky, fz, twz, CG5913, CG4597, CG42542, trn-RA, CG12214-RB, CG43207, Mob3, Sik3, E(spl)m2-BFM, Atg6, Tollo, CG13895, CG42710, CG34221, CG32202,
galene, emb, CG9216, SCOT, CG12355, RpS3, Fbxo42, Cul5, CG44774, CG8563, Orc4, BcDNA.GH06193, CG14645, crp, Vps39, CG3520, CG14450, Mer, Mesh1, IFT43, ERp44, Cpsf160, v, CG34117-RA, CG15117-RC,
CG10854, sals, rudhira, CG7149, CG17717-RA, Mpc1, trc, CG8001, Lrch, shakB, E(spl)mbeta-HLH, Su(var)205, AgmNAT, mof, blot-RB, E5, CG31548, CG33493, CG14573, mnd-RE, CG2907, CG43784, CG7945, ckd, Xport-A,
CG18131-RB, l(3)neo43, CG6972, Arl1, sip2-RD, l(2)dtl, Tsp96F, eRF1, Naa15-16, CG8155, CysRS, jar, l(2)05714, CG10973, CalpB, Kua, Mst77F, CG12848, Swim, CG5126, dtn, del, Arpc1, heix, CG9896,
sbr, TTLL12, EMC6, rtv, srl, mRpL37, Mocs2B, Su(fu), sstn, GstE12, Or92a, CG42327, robo-RB, S-Lap2, CG10462, Ugt302C1, sni, Hml, homer, CG8034, pico, dor, CG9485, HDAC6, CG43113,
CG4806, Lasp, nst, CG6048, Zip48C, CG13334, Or85c, pps-RA, pdm2, homer-RB, CG11000, mRpL38, CG6015, Sbds, CG14641, Ran-like, AspRS, CG3630, Fad2-RA, crc, Pld, koko-RF, CG42854, CG32161, cGlr2,
Hacd2, kirre-RA, Polr3E, Grl40a, rasp, Atf-2, E(bx), CG14270, CG3226, CycK, CG31680, eg, l(1)G0469, atl, CG15638, CG9988, Cp110-RC, Ent2, CG31098, CG12288-RA, par-1, Flacc, CG17803, tfc, Hip1,
pre-mod(mdg4)-K, su(r), Sf3b3, Dora, Sec3, CG32767, Obp99b, CG9920, CG7275, Sucb-RA, BCAS2, Ns2, CG43208, CG6282, Slob, CG14780-RA, CG17734, Ir20a, CG14502, CG17159-RA, CG30394, Orc6, dom, bbg, Evi5,
Ccdc58, RpL11, trsn, Cyp6d2, Stt3A, CG2202, CG43137, CG3708, YME1L, lama, CG6628, CG1529, CG9609, vfl-RB, CG14210, Rpn3, Syx7, CG32308, Phf7, CG33474-RA, edl, CG31769, Phyhd1, ArgRS, Svip,
CG7879, CG32225-RA, Gr66a, nur, CG14786-RA, aft, Efr, mkg-p, CG17735-RB, CG32767-RB, pon, BORCS6, Bub3, Alp12, CG32372-RA, PRL-1, CG3253, Kif3C, GlcAT-P, mira, Cyp4d1, CG44303, RnpS1, CG12643, p130CAS,
CG3408, CG8272, CG32379, Rho1, Ldh, gb, CG12402, bru2, Sgs4, GatB, CG4554, dx, MRG15, CG15891-RA, ome, Cyt-b5, CG32572, vari-RB, muc, CG4686, GAPsec, plu, CG13313, CG8654, EMC2A,
CG2217, dila, gdl-ORF39, mub, CG34134-RA, tank, tty, Tbc1d8-9, CG14384, Ccdc39, Gnf1, CG43844, wnd, CG15747, CG32813-RC, CG7220, Mocs2A, aralar1, CG9331, Sec20, CG33770, CG33523, Atx-1, IntS1, Ir87a,
CG12118, RpS14a, Ostgamma, trio-RA, CG14292, tau, Ctps, capu, CG32447, CG14480, CG6280, CG32626-RD, CG13045, Kdsr, Coq3, SmydA-4, CaMKII, nonC, Oli, CG4049, Polr1D, Rbp4, RpL30, CG3803, CG14204-RA,
D12, CG6301, Csp, Srp54k, p24-1, Smg6, dgt6, CG7126, CG17343, emp, NANS, ocm, CG9399, CG14321, Syngr, pre-mod(mdg4)-AE, Usp16-45, CG34235, woc, VhaAC39-2, CG44532, CG30389, tamo, fwd, ChAT,
CG5199, Sc2-RA, POSH, lbk-RA, MFS9, Cyp309a1, ETHR, CG30466, CG5665, CG11454, CG46385, Cyp40, wds, CG9300, Rpn11, LPCAT, Nle, Larp7, CG15881-RA, CG14273, Roc1b, Cse1, raw, stops, H,
dlg1, Mvl, pasha, CG33116, Mnr, vir, Sfmbt, CG17658, eEF1beta, Sox14, CG11298, GAA1, fuz, Elo68beta, pasi1, SF1, DENR, skpB-RA, pzg, Pxn, Clp, ncm, Der-1, regucalcin, CG43993,
CG9981, CG33259, CG12136, TTLL4A, MED19, Regnase-1, Jhe, RpS10b, CG14785, Cftr, Bacc, CG42711, CG10750, GstD9, sei, akirin, CG11327, SuUR, CG12674, CG2059, CG14657, CG3165, CG15073, Srrm1, 825-Oak-RB,
CG16789, PIG-X, Tina-1, Nup54, bab2, Tpc2, snu, Roc2, Diedel3, ZnT63C, pps, Syx17, CG14664-RA, CG15202, CG6959, ND-B18, Syn2, CG9394, CG12617, FipoQ, CG4592, LanB2, l(3)82Fd-RJ, Gr97a, CG7368,
Mal-A4, RhoGAP54D, CG7627, emc, Irp-1A, CG31612, Dcp-1, moody, CG18343, CG12567, CG11710, Dro, CG31371, CG42313-RA, btn, grn, casp-RB, CG32298, CG5888, ana, mms4, Tlk, CG3036, wech, CG6928,
CG42326, alpha-catenin-related-RA, Task6, Hsp22, CG14995, Asap, PolrMT, CG33275-RC, Ugt303B1, PIG-Wb, trem, CG1663, lute, Mtl, CG9757, CG2991, Pig1, Sfp65A, VhaSFD, CG15639, ChLD3, Rh2, Nt5c, CG4332, clu,
aust, Mcm5, Sulf1, PQBP1, ND-B8, NKAIN, CG5810, CG6067, CG42381, Psc, CG6316, CG6664, CG30484, CG7910, CG33144, CG42336, gskt, CG32043-RC, Chchd3, CG33109, Ucp4A, BcDNA, sima, CG42324, Nup214,
NP15.6, Girdin, Nup205, PGRP-SB1, CG13004-RA, CG10477, CG16700, CG11309, Vha68-2, CG11279-RA, beta4GalNAcTB, CG9297, east-RB, SC35, Wdr33, CG31287, Hsp70Ba, CG17047, Abca3, CG4768, Lcp65Ad, CG30058, CG10137, CG4230, rnh1,
MrgBP, Ipk1, CG34428, CG34248-RA, caz, CG17142-RB, CG7139, rdgA, CG31740, Ns4, AIF, CG4101, CG34015, CG12511-RA, UK114, c12.1, RpL8, ena, CG33172, CG6304, CG15676, CG15446, CG31954, blot-RC, Osi2,
CG12219, Gr21a, Agpat2, SA1, CG5377, CG14130, Use1, CG17264, CG14566, Nepl4, CG12123, CG43739, trmt10a, asf1, CG42331, dome, Vhl, Scr, Dscam1, CG45066, Sgt1, Lnpk, CG10602, CG7632, yellow-e2,
mth, CG12541, inc, enc, Tim17b, Pabp2, Pak, GstS1, Sec8, Paip1, Ir7d, CG2767, Fer3, CG13018, rdgB, ADD1, Tpst, AQP, CG14135, Datp, Cpr76Ba, Aats-val-RA, CG11883, waw, Crg-1,
CG31751, CG11071-RA, oaf, CG42680, fng, CG14609, MICAL-like, Ns3, CG14926-RA, slmo, mib2, Tim8, CG44403, tous, RpS14b, CG12014-RA, Mau2, MED22, Rtnl1-RD, CG4080, asrij, Cals, RpLP1, Dh44-R2, sofe,
CG13841, noc, TTLL15, Ugt37B1, Or30a, atk, LpR2, CG33154, Pef, lectin-22C, CG13042, mael, Ltn1, FANCI, CG31063, GstT2, Coa8, pinta, CG44098, CG30377, CG32369, CG12010-RB, bsf, Megf8, CG33228-RA,
e(y)3, CG14325, Tomosyn, yrt, Gale, mtgo, NC2alpha-RA, Ada, Axud1, wcy, Plc21C, Mvb12, Usp10, CG5326, CG32186, Strn-Mlck-RB, lobo, H15, Src64B, GstD6, CG34178-RA, CG11872-RA, RpS16, CG12194, fzr2,
run, mTTF, Rab18, La2, CG7878, Top3alpha, GABA-B-R1, Fum1, CG6761, Gcn2, Or9a, pros, Cortactin, retm, CG14104, pre-mod(mdg4)-B, armi, CG31437, CG7668, CG10116, Nup93-2, nolo, eIF4EHP, Loxl1, CG12917,
app, Hr51, mip120, CG10019, ball, U2af38, CG15044, CG6484, Tpi, CG4880, Hacl, CG45089, RpS29, htk, CG33170, Suv3, a, ab, Arp1, CG9626, Vps33B, lin-52, CG31279, CG14892, mRpS11,
GILT2, hang, CG30183, spag, msps, CG15082, crm, CG14566-RA, CG34217, Mp, Gpo3, CG43367, Rcd4, Usp47, Dna2, Dera, Zmynd8, beat-Ia-RA, CG11859-RA, cnc, CG14417-RA, Acn, CG14989, GCS2beta, Atac2,
LSm3, CG11005, alpha-Est7, Ms, CG12784, Nf-YB, ph-d, casp, CG7029, janA, Gpdh1, LRP1, CG8149, tow, Ice1, magu, mia-RA, CG3706, Fatp1, Pkc53E, CG14297, Vlet, CG11686, drn, CG31337,
Txl, CG31955, CG31191, Cont, Sp7, l(2)03659, CG11279, CG43050, Ubqn, CG3515, CG12901-RC, Fit2, glec, Lztr1, CG13531, CG4741, arr, Pgd, CG17544, PEK, dos, Shrm, Nprl3, Pex13, CG31626,
stai-RB, Atac3, Papss-RD, SmydA-1, CG12024, CG10186-RA, CG18599, CG18269-RA, Nrx-IV, CG32263-RA, CG42382, slgA, Stam, CG17370-RC, Thd1-RA, wol, DopEcR, CG32457, Snmp2, CG13594, Den1, CG7096, pre-mod(mdg4)-N, CG13994, CG18135-RA,
CG14671, Fas2, Fad2, mRpL3, CG32115, CG30091-RA, Cyp4p1, Rac2, Su(var)3-9, Chro, CG4955, CG31688, Chmp1, drm, escl, pita, CG42260, KP78b, CG5819, Chc, mRpL39, Tes, CG31033-RB, CtsL1, CG8379,
pch2, Slu7, CG16736-RA, cad, puf, CG34396, SMC5, IP3K1, CG1463, CG14573-RA, CG31482-RA, put, l(2)k09913, CG13698, kek1, cv, CG43072-RA, CG7943, Syx4, Rbp, CG6674, X11Lbeta, CG30286-RC, hep, alpha-Man-Ia,
CG42671, mTerf5, Adi1, cpa, Raf, Nep3, Smn, ari-1, CG13087-RA, Ktl, nonA-l, CG43348, mRpS35, ASPP, CG34375-RA, ras, CG32573, Scgdelta-RA, ppk24, CG5550, Pbp49, CG6324, Rpt4-RA, CG1737, BicD,
CG34144-RA, Ranbp21, mex1, RhoGAP19D, CG8810, smid, l(3)73Ah, Ada2a, Cmpk, Rok, CG15701, TM9SF4, Ir94c, AnxB11, CG15578, did, CG30187-RC, Eh, Pur-alpha, CG4438, CG15715, Phs, Tim23, CG12057, Trf4-1,
Agpat1, CG32104, Inx2, Papss, AGBE-RA, GstD1, SREBP, Nbr, Shmt, CG3662, Cdk1l, jing, CG10260-RB, RpL24, Tab2, CG6769, dcma, CG7071, wdp, ChT, Rcd2, lft, wdb, CG33775, CG7530,
CG13284, CG31381, CG1889, CycT, CoRest, CG9593, CG17746, CG3078, CG6471, peng, CG32267, CG7685, CG13003, Trx2, ICA69, CG15351-RA, Eglp1, form3, DIP2, Gle1, Dhc36C, Patr-1, CG9641, maf-S, CG10731-RA,
ATPsynF, Tsen2, Rpn13, Naa40, Roe1, CG42857-RA, Mtch, SkpA, msl-3, CG11192, ENGase, Atg2, brv1, Cpr92F, CG30268, Trxr1, Hexim, Eph, ZnT41F, p38a, CG9380, CG7896, CG17385, CG12112, CG32280,
CG16804, CG17207, ppk14, pre-mod(mdg4)-U, CG3222, fusl, CG6495, AIMP2, nsl1, Mio-RE, zuc, Nsun5, Fur2, CG15012, CG13088-RA, Rpn1, cyst, CG16849-RA, PIG-L, Snx3, phtf, CG14160, IntS2, CG15465, bnl,
Pex23, CG11049-RE, CG32834-RA, CG7420, CheB42c, SclB, CG42260-RA, CG5946, CG42814-RA, sowi, vimar, prod, DNAlig4, Antp, CG7841, CG8043, Myo61F, Oatp58Dc, CG11935, CG32650, CG9915, Ssu72, TORIP, CG5323, CG43267,
dpp, CG9095, spn-E, HP1Lcsd, Cyp6a9, CG43273, CG42494, bap, alph-RE, Tapdelta, RpS30, crim, Bsg, GNBP3, trr, Fuca, Not3, CG2930, CG6933, CG4151, CG9313, drd, CG18278, Egm, CG8939,
CG1116, CG5535, raptor-RA, CG2269, MME1, Spn43Aa, RfC4, Mmp1-RD, eIF4G2, su(f), BG642312, Syt14, CG33928, CG10343, Pvr-RA, CG34235-RB, Aldh-III-RE, Sps2, Cpr92A, Cadps, CG15201, rpk-RA, CG32110-RA, Hen1, hb,
CG12828, Glys, E23, CG10657, Ugt304A1, CG30020, Prosbeta2R2, CG15120-RA, CG31051, Fim, CG43109, RpL29, Dsor1, Fer1HCH-RB, Ak1, CG34244, SmydA-8, Tmep, 3, CG6994, Picot, CG11980, CG3575, GstD5, CG13227,
Coop, Mov10, CG6999, CG7394, Saf6-RA, PI31, CG43799, Bub1, CG10646, Sse, CG33484-RA, Dcr-1, su(Hw), Pen, CG31729, Balat, COX5A, CG6236, CG14762-RA, mRpL32, fliI, ppk16, GlnRS, Ets21C, S6k,
Cap-H2, spel1, Polr2B, ca, CG15386, Rack1, CG14635-RA, Gyc88E, CG14568, Nnp-1, Esyt2, CG10996, ScsbetaG, prtp, Ptip, Rtf1, Kdm2, Cchl, CG44437, CG4424, Cht2, Drice, CG34258, CG9514, CG42749,
Ccz1, CG11679, CG44838, l(3)82Fd-RN, p, CG13445-RA, RpS19b, NitFhit, CG14036-RA, PolI, CG12224-RA, mus201, LysB, TP53INP, Cp190, Nprl2, CG5973, scrt, Caper, Efa6, mus101-RA, bgm, fas, CG40045-RA, abitram,
CG13151, CycB3, CG11983, Ada3, RpL36, mRpS26, CG5160, CG16758-RE, CG9932, CG6443, COX7AL2, CG12020-RA, SIFa, MED26, CG33272, IntS9, Sym, Muc30E, CG43092, eIF2Bbeta, galectin-RA, Spn88Eb, CG3420, CG10638, Ziz,
Fim-RC, CG17574, CG5916, CG14795, CG6833, CG5510, CG9812, CG17195, fab1, CG7889, CG6763, Acyp2, CG17111-RA, Drep2, nAChRalpha2, Vps24, Hpr1, CG14605, Rac1, Myo28B1, Magi, CG7006, CG34250, Indy, CG15643,
Ptpa-RA, PolE2, REPTOR-BP, orion, CG13308, CG15784, CG32955, CG33475, CG32195-RA, unc-13, CG5079, CG45086, CG12133, CG31038-RC, CG11961, Pi3K21B, mindy3, Sfp79B, CG5135, dikar, CG3032, Ncoa6, Fib, CAH2, CG1951,
CG3294, CG6005, Rbcn-3B, CG33934, sina, Ran, hfp, Iris, CG33764, CG12522, Or67c, CG12521, Trp1-RB, yellow-g-RA, Orc3, CG16854, CG33558-RA, Ir68a, puc, CG13643, CG13272, EMC8-9, CRAT, modSP, Idi,
kuk-RB, Dop1R1, Mnt, CG9184, Taf9, TfIIS, CG11700, CG10570, CG15754-RA, CG8679, dgt4, CG8435, S6kII, cup, Pdcd4, CG42816, CG13073, Sas-6, Ugt86Dd-RB, CG9123, senju, Col4a1, CG9815, Acsx4, eas,
CG10274, unpg, CG15356-RA, CG32651, Dci, Cdc50, TM9SF2, RacGAP84C, BcDNA.GH04637, Hph, CG18128, YL-1, sty, BBS1, maca, CG31169, CG33515-RA, Cdc27, robl37BC, CG13384-RF, CG3748, RhoGAP15B-RB, Dlic, pyd-RJ, dsx,
CG17127-RA, Pms2, CG31140, TpnC47D, Stip1, CG9599, CG10175-RC, Vha16-4, CG10359, CG9030, Coa7, Dh31-R, hydra-RC, lab, CG4982, MtnD, CG33225-RA, myo, CG8289, anox, Sobp, Vml, Pbp45, wdn, CCHa2-R,
Ugt303B3, RanGAP, cu, BckdhA, CG14852, CG17191, Jhedup, CG10465, GCS2alpha, pb, Adhr, Doa, aos, CG10257, CG15515, CG5746, Stlk, e(r), SCCRO4, jvl, CG11034, Tmhs, vvl, CG16908-RA, mfas-RG
